Allanson Pantzar McLeod syndrome
Homo sapiens, Comparative Toxicogenomics Database

Identifier: MESH:C537048

Marker or mechanism genes (4):
- REN (renin): PMID 16116425
- ACE (angiotensin I converting enzyme): PMID 16116425
- AGTR1 (angiotensin II receptor type 1): PMID 16116425
- AGT (angiotensinogen): PMID 16116425, 17036344
